Organism: Danio rerio
Source: Alliance of Genome Resources disease annotations
Evidence codes: IEA electronic annotation

Associated genes (14):
- ankk1 (ankyrin repeat and kinase domain containing 1): implicated via orthology, IEA based on ANKK1 (Hsa)
- arpc4 (actin related protein 2/3 complex, subunit 4): implicated via orthology, IEA based on ARPC4 (Hsa)
- arpc4l (actin related protein 2/3 complex, subunit 4, like): implicated via orthology, IEA based on ARPC4 (Hsa)
- cacna1ia (calcium voltage-gated channel subunit alpha1 Ia): implicated via orthology, IEA based on CACNA1I (Hsa)
- cct3 (chaperonin containing TCP1, subunit 3 (gamma)): implicated via orthology, IEA based on CCT3 (Hsa)
- drd2a (dopamine receptor D2a): implicated via orthology, IEA based on DRD2 (Hsa)
- drd2b (dopamine receptor D2b): implicated via orthology, IEA based on DRD2 (Hsa)
- foxp2 (forkhead box P2): implicated via orthology, IEA based on FOXP2 (Hsa)
- gabbr1a (gamma-aminobutyric acid type B receptor subunit 1a): implicated via orthology, IEA based on GABBR1 (Hsa)
- gabbr1b (gamma-aminobutyric acid type B receptor subunit 1b): implicated via orthology, IEA based on GABBR1 (Hsa)
- gria2a (glutamate ionotropic receptor AMPA type subunit 2a): implicated via orthology, IEA based on GRIA2 (Hsa)
- gria2b (glutamate ionotropic receptor AMPA type subunit 2b): implicated via orthology, IEA based on GRIA2 (Hsa)
- taf8 (TAF8 RNA polymerase II, TATA box binding protein (TBP)-associated factor): implicated via orthology, IEA based on TAF8 (Hsa)
- ube4a (ubiquitination factor E4A (UFD2 homolog, yeast)): implicated via orthology, IEA based on UBE4A (Hsa)

Further genes annotated to more specific terms (35):
cacna1c, chd3, cntnap2a, cntnap2b, dcdc2b, dclk1a, dclk2a, dhx30, dnaaf4, drd4-rs, drd4a, drd4b, eef1da, eef1db, fbxw7, foxp1a, foxp1b, gamt, gon4la, gon4lb, med16, nav3, orai1a, orai1b, stim1a,
stim1b, tanc1b, tanc2a, tanc2b, tiam1a, tiam1b, tiam2a, tnpo1, tnpo2a, tnpo2b

Disease: language disorder
A communication disorder that involves the processing of linguistic information.
Identifier: DOID:93
Synonyms: acquired language disorder; acquired language disorders; language disorders
Parent terms: is a communication disorder
Child terms with annotated genes: neurodevelopmental disorder with variable motor and speech impairment (1); Li-Takada-Miyake syndrome (2); neurodevelopmental disorder with thin corpus callosum, hypotonia, and absent language (2); dyslexia (12); Language Development Disorders (20)
